Organism: Homo sapiens
Source: miEAA, MNDR precursor

microRNAs (549):
hsa-let-7a-1, hsa-let-7a-2, hsa-let-7a-3, hsa-let-7b, hsa-let-7c, hsa-let-7d, hsa-let-7e, hsa-let-7f-1, hsa-let-7f-2, hsa-let-7g, hsa-let-7i, hsa-mir-1-1, hsa-mir-1-2, hsa-mir-100, hsa-mir-101-1, hsa-mir-101-2, hsa-mir-103a-1, hsa-mir-103a-2, hsa-mir-103b-1, hsa-mir-103b-2, hsa-mir-105-1, hsa-mir-105-2, hsa-mir-106a, hsa-mir-106b, hsa-mir-107,
hsa-mir-10a, hsa-mir-10b, hsa-mir-1179, hsa-mir-1180, hsa-mir-1181, hsa-mir-1183, hsa-mir-1184-1, hsa-mir-1202, hsa-mir-1207, hsa-mir-122, hsa-mir-1224, hsa-mir-1227, hsa-mir-1228, hsa-mir-1229, hsa-mir-1231, hsa-mir-1233-1, hsa-mir-1233-2, hsa-mir-1234, hsa-mir-1236, hsa-mir-124-1, hsa-mir-124-2, hsa-mir-124-3, hsa-mir-1245a, hsa-mir-1245b, hsa-mir-1246,
hsa-mir-1247, hsa-mir-1249, hsa-mir-1256, hsa-mir-1258, hsa-mir-125a, hsa-mir-125b-1, hsa-mir-125b-2, hsa-mir-126, hsa-mir-1260a, hsa-mir-1266, hsa-mir-127, hsa-mir-1271, hsa-mir-1273c, hsa-mir-1275, hsa-mir-128-1, hsa-mir-128-2, hsa-mir-1285-1, hsa-mir-1285-2, hsa-mir-1286, hsa-mir-1287, hsa-mir-129-1, hsa-mir-129-2, hsa-mir-1290, hsa-mir-1293, hsa-mir-1296,
hsa-mir-1297, hsa-mir-1299, hsa-mir-1301, hsa-mir-1302-1, hsa-mir-1302-2, hsa-mir-1302-3, hsa-mir-1302-4, hsa-mir-1302-5, hsa-mir-1302-6, hsa-mir-1302-7, hsa-mir-1302-8, hsa-mir-1303, hsa-mir-1305, hsa-mir-130a, hsa-mir-130b, hsa-mir-132, hsa-mir-1322, hsa-mir-1323, hsa-mir-133a-1, hsa-mir-133a-2, hsa-mir-133b, hsa-mir-134, hsa-mir-135a-1, hsa-mir-135a-2, hsa-mir-135b,
hsa-mir-136, hsa-mir-138-1, hsa-mir-138-2, hsa-mir-139, hsa-mir-140, hsa-mir-141, hsa-mir-142, hsa-mir-143, hsa-mir-144, hsa-mir-145, hsa-mir-1469, hsa-mir-146a, hsa-mir-146b, hsa-mir-1471, hsa-mir-147a, hsa-mir-147b, hsa-mir-148a, hsa-mir-148b, hsa-mir-149, hsa-mir-150, hsa-mir-151a, hsa-mir-151b, hsa-mir-152, hsa-mir-153-1, hsa-mir-153-2,
hsa-mir-154, hsa-mir-155, hsa-mir-15a, hsa-mir-15b, hsa-mir-16-1, hsa-mir-16-2, hsa-mir-17, hsa-mir-181a-1, hsa-mir-181a-2, hsa-mir-181b-1, hsa-mir-181b-2, hsa-mir-181c, hsa-mir-181d, hsa-mir-182, hsa-mir-1827, hsa-mir-183, hsa-mir-185, hsa-mir-186, hsa-mir-187, hsa-mir-188, hsa-mir-18a, hsa-mir-18b, hsa-mir-1909, hsa-mir-190a, hsa-mir-190b,
hsa-mir-191, hsa-mir-1915, hsa-mir-192, hsa-mir-193a, hsa-mir-193b, hsa-mir-194-1, hsa-mir-194-2, hsa-mir-195, hsa-mir-196a-1, hsa-mir-196a-2, hsa-mir-196b, hsa-mir-197, hsa-mir-1972-1, hsa-mir-198, hsa-mir-199a-1, hsa-mir-199a-2, hsa-mir-199b, hsa-mir-19a, hsa-mir-19b-1, hsa-mir-19b-2, hsa-mir-200a, hsa-mir-200b, hsa-mir-200c, hsa-mir-202, hsa-mir-203a,
hsa-mir-204, hsa-mir-205, hsa-mir-208a, hsa-mir-208b, hsa-mir-20a, hsa-mir-20b, hsa-mir-21, hsa-mir-210, hsa-mir-211, hsa-mir-2110, hsa-mir-212, hsa-mir-214, hsa-mir-215, hsa-mir-216a, hsa-mir-216b, hsa-mir-217, hsa-mir-218-1, hsa-mir-218-2, hsa-mir-22, hsa-mir-221, hsa-mir-222, hsa-mir-223, hsa-mir-224, hsa-mir-2355, hsa-mir-23a,
hsa-mir-23b, hsa-mir-24-1, hsa-mir-24-2, hsa-mir-25, hsa-mir-26a-1, hsa-mir-26a-2, hsa-mir-26b, hsa-mir-27a, hsa-mir-27b, hsa-mir-28, hsa-mir-2861, hsa-mir-296, hsa-mir-297, hsa-mir-298, hsa-mir-299, hsa-mir-29a, hsa-mir-29b-1, hsa-mir-29b-2, hsa-mir-29c, hsa-mir-300, hsa-mir-301a, hsa-mir-301b, hsa-mir-302a, hsa-mir-302b, hsa-mir-302c,
hsa-mir-302d, hsa-mir-302e, hsa-mir-302f, hsa-mir-30a, hsa-mir-30b, hsa-mir-30c-1, hsa-mir-30c-2, hsa-mir-30d, hsa-mir-30e, hsa-mir-31, hsa-mir-3130-1, hsa-mir-3130-2, hsa-mir-3148, hsa-mir-3151, hsa-mir-3163, hsa-mir-3179-1, hsa-mir-3179-2, hsa-mir-3179-3, hsa-mir-3186, hsa-mir-3196, hsa-mir-32, hsa-mir-320a, hsa-mir-320b-1, hsa-mir-320b-2, hsa-mir-320c-1,
hsa-mir-320c-2, hsa-mir-320d-1, hsa-mir-320d-2, hsa-mir-320e, hsa-mir-323a, hsa-mir-323b, hsa-mir-324, hsa-mir-325, hsa-mir-326, hsa-mir-328, hsa-mir-329-1, hsa-mir-329-2, hsa-mir-330, hsa-mir-331, hsa-mir-335, hsa-mir-337, hsa-mir-338, hsa-mir-339, hsa-mir-33a, hsa-mir-33b, hsa-mir-340, hsa-mir-342, hsa-mir-345, hsa-mir-346, hsa-mir-34a,
hsa-mir-34b, hsa-mir-34c, hsa-mir-361, hsa-mir-362, hsa-mir-363, hsa-mir-365a, hsa-mir-365b, hsa-mir-367, hsa-mir-369, hsa-mir-370, hsa-mir-371a, hsa-mir-372, hsa-mir-373, hsa-mir-374a, hsa-mir-374b, hsa-mir-375, hsa-mir-376a-1, hsa-mir-376a-2, hsa-mir-376b, hsa-mir-376c, hsa-mir-377, hsa-mir-378a, hsa-mir-378b, hsa-mir-378c, hsa-mir-378d-1,
hsa-mir-378d-2, hsa-mir-378e, hsa-mir-378f, hsa-mir-378g, hsa-mir-378h, hsa-mir-378i, hsa-mir-379, hsa-mir-381, hsa-mir-382, hsa-mir-383, hsa-mir-384, hsa-mir-3940, hsa-mir-409, hsa-mir-410, hsa-mir-411, hsa-mir-421, hsa-mir-422a, hsa-mir-423, hsa-mir-424, hsa-mir-425, hsa-mir-4257, hsa-mir-429, hsa-mir-4306, hsa-mir-431, hsa-mir-432,
hsa-mir-433, hsa-mir-448, hsa-mir-449a, hsa-mir-449b, hsa-mir-449c, hsa-mir-450a-1, hsa-mir-450a-2, hsa-mir-450b, hsa-mir-451a, hsa-mir-451b, hsa-mir-452, hsa-mir-454, hsa-mir-455, hsa-mir-483, hsa-mir-484, hsa-mir-485, hsa-mir-486-1, hsa-mir-487a, hsa-mir-487b, hsa-mir-488, hsa-mir-489, hsa-mir-490, hsa-mir-491, hsa-mir-492, hsa-mir-493,
hsa-mir-494, hsa-mir-495, hsa-mir-497, hsa-mir-498, hsa-mir-499a, hsa-mir-499b, hsa-mir-500a, hsa-mir-500b, hsa-mir-501, hsa-mir-502, hsa-mir-503, hsa-mir-504, hsa-mir-505, hsa-mir-506, hsa-mir-507, hsa-mir-508, hsa-mir-509-1, hsa-mir-509-2, hsa-mir-509-3, hsa-mir-510, hsa-mir-511, hsa-mir-512-1, hsa-mir-512-2, hsa-mir-513a-1, hsa-mir-513a-2,
hsa-mir-513b, hsa-mir-513c, hsa-mir-514a-1, hsa-mir-514a-2, hsa-mir-514a-3, hsa-mir-515-1, hsa-mir-515-2, hsa-mir-516a-1, hsa-mir-516a-2, hsa-mir-516b-1, hsa-mir-516b-2, hsa-mir-517a, hsa-mir-517c, hsa-mir-518a-1, hsa-mir-518a-2, hsa-mir-518b, hsa-mir-518c, hsa-mir-518e, hsa-mir-518f, hsa-mir-519a-1, hsa-mir-519a-2, hsa-mir-519b, hsa-mir-519c, hsa-mir-519d, hsa-mir-519e,
hsa-mir-520a, hsa-mir-520b, hsa-mir-520c, hsa-mir-520d, hsa-mir-520e, hsa-mir-520f, hsa-mir-520g, hsa-mir-520h, hsa-mir-521-1, hsa-mir-521-2, hsa-mir-522, hsa-mir-523, hsa-mir-524, hsa-mir-525, hsa-mir-526a-1, hsa-mir-526a-2, hsa-mir-526b, hsa-mir-527, hsa-mir-532, hsa-mir-539, hsa-mir-542, hsa-mir-544a, hsa-mir-544b, hsa-mir-545, hsa-mir-548a-1,
hsa-mir-548a-2, hsa-mir-548a-3, hsa-mir-548b, hsa-mir-548c, hsa-mir-548d-1, hsa-mir-548d-2, hsa-mir-550a-1, hsa-mir-550a-2, hsa-mir-550a-3, hsa-mir-550b-1, hsa-mir-550b-2, hsa-mir-551a, hsa-mir-552, hsa-mir-557, hsa-mir-561, hsa-mir-564, hsa-mir-567, hsa-mir-569, hsa-mir-570, hsa-mir-571, hsa-mir-572, hsa-mir-574, hsa-mir-575, hsa-mir-577, hsa-mir-582,
hsa-mir-583, hsa-mir-584, hsa-mir-589, hsa-mir-590, hsa-mir-591, hsa-mir-592, hsa-mir-593, hsa-mir-595, hsa-mir-596, hsa-mir-598, hsa-mir-599, hsa-mir-600, hsa-mir-601, hsa-mir-602, hsa-mir-603, hsa-mir-605, hsa-mir-608, hsa-mir-610, hsa-mir-611, hsa-mir-612, hsa-mir-614, hsa-mir-615, hsa-mir-616, hsa-mir-617, hsa-mir-619,
hsa-mir-621, hsa-mir-622, hsa-mir-624, hsa-mir-625, hsa-mir-627, hsa-mir-628, hsa-mir-629, hsa-mir-630, hsa-mir-632, hsa-mir-633, hsa-mir-635, hsa-mir-636, hsa-mir-637, hsa-mir-638, hsa-mir-640, hsa-mir-641, hsa-mir-642a, hsa-mir-642b, hsa-mir-646, hsa-mir-647, hsa-mir-648, hsa-mir-650, hsa-mir-652, hsa-mir-654, hsa-mir-655,
hsa-mir-657, hsa-mir-658, hsa-mir-659, hsa-mir-660, hsa-mir-661, hsa-mir-662, hsa-mir-663a, hsa-mir-663b, hsa-mir-664a, hsa-mir-668, hsa-mir-671, hsa-mir-675, hsa-mir-7-1, hsa-mir-7-2, hsa-mir-7-3, hsa-mir-708, hsa-mir-711, hsa-mir-718, hsa-mir-744, hsa-mir-758, hsa-mir-760, hsa-mir-765, hsa-mir-766, hsa-mir-767, hsa-mir-769,
hsa-mir-873, hsa-mir-874, hsa-mir-885, hsa-mir-9-1, hsa-mir-9-2, hsa-mir-9-3, hsa-mir-922, hsa-mir-92a-1, hsa-mir-92a-2, hsa-mir-92b, hsa-mir-93, hsa-mir-933, hsa-mir-935, hsa-mir-938, hsa-mir-941-1, hsa-mir-941-3, hsa-mir-941-4, hsa-mir-942, hsa-mir-944, hsa-mir-95, hsa-mir-96, hsa-mir-98, hsa-mir-99a, hsa-mir-99b

microRNA set: Albuminuria
